Organism: Danio rerio
Source: FishEnrichr library GO Biological Process GeneRIF Predicted zscore
Set type: genes predicted for the term from their co-expression with genes already linked to it

Genes (88):
- igfbp3 (insulin like growth factor binding protein 3)
- e2f7 (E2F transcription factor 7)
- tnksb (tankyrase, TRF1-interacting ankyrin-related ADP-ribose polymerase b)
- hoxd4a (homeobox D4a)
- pitx3 (paired-like homeodomain 3)
- ascl1a (achaete-scute family bHLH transcription factor 1a)
- crabp2a (cellular retinoic acid binding protein 2, a)
- sox11a (SRY-box transcription factor 11a)
- dlx1a (distal-less homeobox 1a)
- fli1 (Fli-1 proto-oncogene, ETS transcription factor)
- alcama (activated leukocyte cell adhesion molecule a)
- srgap2 (SLIT-ROBO Rho GTPase activating protein 2)
- rab5ab (RAB5A, member RAS oncogene family, b)
- tal1 (T-cell acute lymphocytic leukemia 1)
- dla (deltaA)
- galr2b (galanin receptor 2b)
- cdk1 (cyclin dependent kinase 1)
- nes (nestin)
- egr2b (early growth response 2b)
- ednraa (endothelin receptor type Aa)
- her8a (hairy-related 8a)
- musk (muscle, skeletal, receptor tyrosine kinase)
- bbc3 (BCL2 binding component 3)
- asic4b (acid sensing ion channel subunit family member 4b)
- sfrp5 (secreted frizzled-related protein 5)
- fam53b (family with sequence similarity 53 member B)
- dzip1l (DAZ interacting zinc finger protein 1 like)
- hgfa (hepatocyte growth factor a)
- smad1 (SMAD family member 1)
- nkx3-2 (NK3 homeobox 2)
- smn1 (survival of motor neuron 1, telomeric)
- syk (spleen tyrosine kinase)
- pgr (progesterone receptor)
- dpy30 (dpy-30 histone methyltransferase complex regulatory subunit)
- barx1 (BARX homeobox 1)
- yap1 (Yes1 associated transcriptional regulator)
- pbx4 (pre-B-cell leukemia transcription factor 4)
- fgf8a (fibroblast growth factor 8a)
- ptmab (prothymosin alpha b)
- asic4a (acid sensing ion channel subunit family member 4a)
- shha (sonic hedgehog signaling molecule a)
- six1b (SIX homeobox 1b)
- lef1 (lymphoid enhancer binding factor 1)
- her2 (hairy-related 2)
- kcnn1b (potassium calcium-activated channel subfamily N member 1b)
- rap1b (RAP1B, member of RAS oncogene family)
- wls (Wnt ligand secretion mediator)
- selenoh (selenoprotein H)
- etsrp (ETS1-related protein)
- boc (BOC cell adhesion associated, oncogene regulated)
- map9 (microtubule-associated protein 9)
- aqp1a.1 (aquaporin 1 (Colton blood group) a, tandem duplicate 1)
- atf6 (activating transcription factor 6)
- cdkn1ca (cyclin dependent kinase inhibitor 1Ca)
- dlx5a (distal-less homeobox 5a)
- klf17 (KLF transcription factor 17)
- jun (Jun proto-oncogene, AP-1 transcription factor subunit)
- rpl36 (ribosomal protein L36)
- msgn1 (mesogenin 1)
- psenen (presenilin enhancer, gamma-secretase subunit)
- tshz3b (teashirt zinc finger homeobox 3b)
- dlx2a (distal-less homeobox 2a)
- rpl22 (ribosomal protein L22)
- gna13a (G protein subunit alpha 13a)
- fbxo5 (F-box protein 5)
- grem2b (gremlin 2, DAN family BMP antagonist b)
- cav3 (caveolin 3)
- ppp3ca (protein phosphatase 3, catalytic subunit, alpha isozyme)
- hes1 (hes family bHLH transcription factor 1)
- ccndx (cyclin Dx)
- tbx2a (T-box transcription factor 2a)
- lpp (LIM domain containing preferred translocation partner in lipoma)
- dhfr (dihydrofolate reductase)
- otpb (orthopedia homeobox b)
- mdka (midkine a)
- tnnt2c (troponin T2c, cardiac)
- rfng (RFNG O-fucosylpeptide 3-beta-N-acetylglucosaminyltransferase)
- cnbpb (CCHC-type zinc finger, nucleic acid binding protein b)
- myod1 (myogenic differentiation 1)
- psmd10 (proteasome 26S subunit, non-ATPase 10)
- nog2 (noggin 2)
- en1a (engrailed homeobox 1a)
- nr2f1b (nuclear receptor subfamily 2, group F, member 1b)
- pcdh18b (protocadherin 18b)
- cyp26b1 (cytochrome P450 family 26 subfamily B member 1)
- tmsb4x (thymosin beta 4 X-linked)
- mespaa (mesoderm posterior aa)
- eif1axb (eukaryotic translation initiation factor 1A X-linked b)

Gene set: regulation of heart looping (GO:1901207)
